anandamide biosynthesis I
Homo sapiens, Biocyc, Enrichment Map gene sets

Identifier: PWY-8051

Genes (7):
- ENPP2 (ectonucleotide pyrophosphatase/phosphodiesterase 2)
- GDE1 (glycerophosphodiester phosphodiesterase 1)
- NAPEPLD (N-acyl phosphatidylethanolamine phospholipase D)
- PLA2G1B (phospholipase A2 group IB)
- PLAAT1 (phospholipase A and acyltransferase 1)
- PLAAT2 (phospholipase A and acyltransferase 2)
- PLAAT5 (phospholipase A and acyltransferase 5)
